regulation of attachment of spindle microtubules to kinetochore (GO:0051988)
Saccharomyces cerevisiae, YeastEnrichr library GO Biological Process 2018

Set type: genes annotated to a Gene Ontology biological process

Genes (11):
DAD2, ASK1, MPS1, DUO1, SPC34, SPC19, HSK3, DAD4, DAD3, DAM1, DAD1
